Viverra tangalunga: curated Gene Ontology annotations
Source: UniProt-GOA
Evidence codes: ISS sequence or structural similarity

mitochondrial inner membrane (cellular component, GO:0005743)
- MT-CYB (Cytochrome b): located in, ISS
- MT-ND2 (NADH-ubiquinone oxidoreductase chain 2): located in, ISS

mitochondrial electron transport, NADH to ubiquinone (biological process, GO:0006120)
- MT-ND2: involved in, ISS

mitochondrial respiratory chain complex I assembly (biological process, GO:0032981)
- MT-ND2: involved in, ISS

NADH dehydrogenase (ubiquinone) activity (molecular function, GO:0008137)
- MT-ND2: enables, ISS
